HSPA9
Homo sapiens, miEAA, NPInter mature

microRNAs (117):
hsa-miR-1290, hsa-miR-302a-3p, hsa-miR-1279, hsa-miR-513a-3p, hsa-miR-136-3p, hsa-miR-375-3p, hsa-miR-527, hsa-miR-4282, hsa-miR-338-3p, hsa-miR-1283, hsa-miR-454-3p, hsa-miR-224-3p, hsa-miR-33a-3p, hsa-miR-1226-3p, hsa-miR-374a-3p, hsa-miR-376c-3p, hsa-miR-4306, hsa-miR-670-5p, hsa-miR-522-3p, hsa-miR-138-2-3p, hsa-miR-489-3p, hsa-miR-1278, hsa-miR-19b-1-5p, hsa-miR-130a-3p, hsa-miR-20a-3p,
hsa-miR-1248, hsa-miR-532-3p, hsa-miR-483-3p, hsa-miR-339-5p, hsa-miR-545-3p, hsa-miR-185-3p, hsa-miR-298, hsa-miR-1237-3p, hsa-miR-570-3p, hsa-miR-1302, hsa-miR-302b-3p, hsa-miR-3195, hsa-miR-133b, hsa-miR-34c-3p, hsa-miR-544a, hsa-miR-199a-5p, hsa-miR-200c-3p, hsa-miR-520c-3p, hsa-miR-128-3p, hsa-miR-518a-3p, hsa-miR-101-3p, hsa-miR-1208, hsa-miR-873-5p, hsa-miR-520b-3p, hsa-miR-144-3p,
hsa-miR-34b-3p, hsa-miR-23b-3p, hsa-miR-324-3p, hsa-miR-448, hsa-miR-28-3p, hsa-miR-593-3p, hsa-miR-662, hsa-miR-2117, hsa-miR-524-3p, hsa-miR-452-3p, hsa-miR-4310, hsa-miR-217-5p, hsa-miR-548d-3p, hsa-miR-1224-3p, hsa-miR-520e-3p, hsa-miR-888-3p, hsa-miR-548p, hsa-miR-758-3p, hsa-miR-103a-2-5p, hsa-miR-32-3p, hsa-miR-373-3p, hsa-miR-33b-3p, hsa-miR-199b-5p, hsa-miR-372-3p, hsa-miR-668-3p,
hsa-miR-586, hsa-miR-301b-3p, hsa-miR-23a-3p, hsa-miR-4298, hsa-miR-653-5p, hsa-miR-200b-3p, hsa-miR-3121-3p, hsa-miR-3152-3p, hsa-miR-107, hsa-miR-4291, hsa-miR-27b-3p, hsa-miR-509-3p, hsa-miR-520d-3p, hsa-miR-7-1-3p, hsa-miR-7-2-3p, hsa-miR-23c, hsa-miR-548s, hsa-miR-520d-5p, hsa-miR-1207-3p, hsa-miR-27a-3p, hsa-miR-561-3p, hsa-miR-509-3-5p, hsa-miR-205-5p, hsa-miR-548x-3p, hsa-miR-450b-3p,
hsa-miR-767-3p, hsa-miR-302d-3p, hsa-miR-429, hsa-miR-1301-3p, hsa-miR-425-5p, hsa-miR-3163, hsa-miR-615-3p, hsa-miR-302e, hsa-miR-548a-5p, hsa-miR-374b-3p, hsa-miR-520a-5p, hsa-miR-301a-3p, hsa-miR-942-5p, hsa-miR-4644, hsa-miR-2276-3p, hsa-miR-548u, hsa-miR-19a-3p
